Organism: Sus scrofa
Source: Gene Ontology annotations
Aspect: biological process
Evidence codes: IEA electronic annotation

Genes annotated directly (1):
- P2RY12 (purinergic receptor P2Y12): involved in, IEA

Further genes annotated to more specific terms (138):
- TH (tyrosine hydroxylase)
- SMARCA4 (SWI/SNF related, matrix associated, actin dependent regulator of chromatin, subfamily a, member 4)
- CRYBB2 (crystallin beta B2)
- HES5 (hes family bHLH transcription factor 5)
- LOC100156107 (gamma-crystallin B)
- ZHX2 (zinc fingers and homeoboxes 2)
- CRYBA2 (crystallin beta A2)
- ATOH7 (atonal bHLH transcription factor 7)
- CACNA1C (calcium voltage-gated channel subunit alpha1 C)
- RS1 (retinoschisin 1)
- CYP1B1 (cytochrome P450 family 1 subfamily B member 1)
- BFSP1 (beaded filament structural protein 1)
- PLAAT3 (phospholipase A and acyltransferase 3)
- CRYGS (crystallin gamma S)
- MAB21L2 (mab-21 like 2)
- CRB1 (crumbs cell polarity complex component 1)
- DLL1 (delta like canonical Notch ligand 1)
- C3 (complement C3)
- NRL (neural retina leucine zipper)
- TFAP2B (transcription factor AP-2 beta)
- NEUROD1 (neuronal differentiation 1)
- CNGA3 (cyclic nucleotide gated channel subunit alpha 3)
- KRT12 (keratin 12)
- RP1
- LOC100522220 (gamma-crystallin F)
- PMEL (premelanosome protein)
- SOX9 (SRY-box transcription factor 9)
- PDGFRB (platelet derived growth factor receptor beta)
- ME3 (malic enzyme 3)
- ADAMTS18 (ADAM metallopeptidase with thrombospondin type 1 motif 18)
- CRYGN (crystallin gamma N)
- CRYBA1 (crystallin beta A1)
- CRYAA (crystallin alpha A)
- ACTL6A (actin like 6A)
- TMOD1 (tropomodulin 1)
- FBN1 (fibrillin 1)
- C5H12orf57 (chromosome 5 C12orf57 homolog)
- BMP6 (bone morphogenetic protein 6)
- ATF6 (activating transcription factor 6)
- CHD7 (chromodomain helicase DNA binding protein 7)
- PITX2 (paired like homeodomain 2)
- LOC100154892 (gamma-crystallin F)
- LCTL (lactase like)
- SAMD7 (sterile alpha motif domain containing 7)
- PBX4 (PBX homeobox 4)
- PDE6A (phosphodiesterase 6A)
- CRYBB1 (crystallin beta B1)
- NHS (NHS actin remodeling regulator)
- ABCB5 (ATP binding cassette subfamily B member 5)
- FREM2 (FRAS1 related extracellular matrix 2)
- SLC1A1 (solute carrier family 1 member 1)
- CRYGD
- COL4A1 (collagen type IV alpha 1 chain)
- DCX (doublecortin)
- LRP5 (LDL receptor related protein 5)
- SAXO6 (stabilizer of axonemal microtubules 6)
- PAX4 (paired box 4)
- EFEMP1 (EGF containing fibulin extracellular matrix protein 1)
- DZANK1 (double zinc ribbon and ankyrin repeat domains 1)
- SOX4 (SRY-box transcription factor 4)
- DCLK2 (doublecortin like kinase 2)
- EPHA2 (EPH receptor A2)
- PBX1 (PBX homeobox 1)
- STAT3 (signal transducer and activator of transcription 3)
- PBX2 (PBX homeobox 2)
- TSPAN12 (tetraspanin 12)
- PRICKLE1 (prickle planar cell polarity protein 1)
- SOX12 (SRY-box transcription factor 12)
- COL5A1 (collagen type V alpha 1 chain)
- WT1 (WT1 transcription factor)
- RAB3GAP1 (RAB3 GTPase activating protein catalytic subunit 1)
- SIPA1L3 (signal induced proliferation associated 1 like 3)
- PROX2 (prospero homeobox 2)
- C1QA (complement C1q A chain)
- TWIST1 (twist family bHLH transcription factor 1)
- RD3 (RD3 regulator of GUCY2D)
- TDRD7 (tudor domain containing 7)
- ALDH1A3 (aldehyde dehydrogenase 1 family member A3)
- CHRDL1 (chordin like 1)
- TENM3 (teneurin transmembrane protein 3)
- FOXF2 (forkhead box F2)
- PXDN (peroxidasin)
- PRSS56 (serine protease 56)
- LAMA1 (laminin subunit alpha 1)
- PHACTR4 (phosphatase and actin regulator 4)
- NIPBL (NIPBL cohesin loading factor)
- CRYBG3 (crystallin beta-gamma domain containing 3)
- FBN2 (fibrillin 2)
- SCO2 (synthesis of cytochrome C oxidase 2)
- PAX6 (paired box 6)
- SIX3 (SIX homeobox 3)
- CRYBA4 (crystallin beta A4)
- LHX1 (LIM homeobox 1)
- STRA6 (signaling receptor and transporter of retinol STRA6)
- PROX1 (prospero homeobox 1)
- BMP7 (bone morphogenetic protein 7)
- ZDHHC16 (zinc finger DHHC-type palmitoyltransferase 16)
- MEIS2 (Meis homeobox 2)
- INHBA (inhibin subunit beta A)
- CRYGC
- MFAP5 (microfibril associated protein 5)
- MED1 (mediator complex subunit 1)
- PDGFRA (platelet derived growth factor receptor alpha)
- PITX3 (paired like homeodomain 3)
- PDE6B (phosphodiesterase 6B)
- SIX6 (SIX homeobox 6)
- RBP4 (retinol binding protein 4)
- FOXE3 (forkhead box E3)
- SMARCD3 (SWI/SNF related, matrix associated, actin dependent regulator of chromatin, subfamily d, member 3)
- CEP290 (centrosomal protein 290)
- HIPK2 (homeodomain interacting protein kinase 2)
- PROM1 (prominin 1)
- NF2 (NF2, moesin-ezrin-radixin like (MERLIN) tumor suppressor)
- CRYBB3 (crystallin beta B3)
- SLC39A5 (solute carrier family 39 member 5)
- TGFB2 (transforming growth factor beta 2)
- SLC6A3 (solute carrier family 6 member 3)
- FOXL2 (forkhead box L2)
- TBC1D32 (TBC1 domain family member 32)
- TYRP1 (tyrosinase related protein 1)
- MEGF11 (multiple EGF like domains 11)
- PTF1A (pancreas associated transcription factor 1a)
- PTPRM (protein tyrosine phosphatase receptor type M)
- RDH13 (retinol dehydrogenase 13)
- NRP1 (neuropilin 1)
- ZNF513 (zinc finger protein 513)
- SH3PXD2B (SH3 and PX domains 2B)
- CPAMD8 (C3 and PZP like alpha-2-macroglobulin domain containing 8)
- HIPK1 (homeodomain interacting protein kinase 1)
- CRB2 (crumbs cell polarity complex component 2)
- GDF3 (growth differentiation factor 3)
- ATF4 (activating transcription factor 4)
- MAF (MAF bZIP transcription factor)
- MEIS3 (Meis homeobox 3)
- MAB21L1 (mab-21 like 1)
- MFAP2 (microfibril associated protein 2)
- SOX11 (SRY-box transcription factor 11)
- NEUROD4 (neuronal differentiation 4)

GO term: visual system development
The process whose specific outcome is the progression of the visual system over time, from its formation to the mature structure, including the eye, parts of the central nervous system (CNS) involved in processing of visual inputs, and connecting nerve pathways.
Identifier: GO:0150063
Parent terms: is a sensory system development
Child terms with annotated genes: eye development (136); vertebrate eye-specific patterning (2)
